# Eseroline

Organism: Homo sapiens
Source: DSigDB
Evidence: ChEMBL activity

Targets (2):
- KDM4E (lysine demethylase 4E): Potency 6309.6 nM
- MAPT (microtubule associated protein tau): Potency 14125.4 nM; Potency 19952.6 nM
